Organism: Arabidopsis thaliana
Source: Gene Ontology annotations
Aspect: biological process
Evidence codes: IBA biological aspect of ancestor; IDA direct assay

Genes annotated directly (1):
- PYRD (pyrimidine d): acts upstream of or within, IDA PMID:12372626 | involved in, IBA

Further genes annotated to more specific terms (26):
- AT1G17410 (Nucleoside diphosphate kinase family protein)
- AT1G30820 (CTP synthase family protein)
- AT2G34890 (CTP synthase family protein)
- AT3G18680 (Amino acid kinase family protein)
- AT3G54470 (uridine 5'-monophosphate synthase / UMP synthase (PYRE-F) (UMPS))
- AT3G60180 (P-loop containing nucleoside triphosphate hydrolases superfamily protein)
- AT3G60961 (P-loop containing nucleoside triphosphate hydrolases superfamily protein)
- AT4G02120 (CTP synthase family protein)
- AT4G20320 (CTP synthase family protein)
- AT4G23895 (Pleckstrin homology (PH) domain-containing protein)
- AT4G23900 (Nucleoside diphosphate kinase family protein)
- AT4G25280 (P-loop containing nucleoside triphosphate hydrolases superfamily protein)
- CARA (carbamoyl phosphate synthetase A)
- emb2742 (CTP synthase family protein)
- NDPK1 (nucleoside diphosphate kinase)
- NDPK2 (nucleoside diphosphate kinase 2)
- NDPK3 (nucleoside diphosphate kinase 3)
- PYR4 (pyrimidin 4)
- PYR6 (P-loop containing nucleoside triphosphate hydrolases superfamily protein)
- PYRB (PYRIMIDINE B)
- UK/UPRT1 (uridine kinase/uracil phosphoribosyltransferase 1)
- UKL2 (uridine kinase-like 2)
- UKL3 (uridine kinase-like 3)
- UKL4 (uridine kinase-like 4)
- UKL5 (uridine kinase-like 5)
- UPP (uracil phosphoribosyltransferase)

GO term: pyrimidine ribonucleotide biosynthetic process
The chemical reactions and pathways resulting in the formation of a pyrimidine ribonucleotide, a compound consisting of nucleoside (a pyrimidine base linked to a ribose sugar) esterified with a phosphate group at either the 3' or 5'-hydroxyl group of the sugar.
Identifier: GO:0009220
Synonyms: pyrimidine ribonucleotide anabolism; pyrimidine ribonucleotide biosynthesis; pyrimidine ribonucleotide formation; pyrimidine ribonucleotide synthesis
Parent terms: is a pyrimidine nucleotide biosynthetic process; is a pyrimidine ribonucleotide metabolic process; is a ribonucleotide biosynthetic process
Child terms with annotated genes: UMP biosynthetic process (11); UDP biosynthetic process (5); UTP biosynthetic process (6); CTP biosynthetic process (17); CMP biosynthetic process (5); pyrimidine ribonucleotide salvage (6); CDP biosynthetic process (4)
